Organism: Homo sapiens
Source: Harmonizome dataset GWASdb SNP-Phenotype Associations
Set type: phenotype
Association: gene-phenotype associations by manual GWAS curation
Measurement: genetic association by data aggregation from genome-wide association and other genetic association studies

Genes (91):
TCF19 MSH5 C2 CFB WHR1 TSBP1 MUCL3 BTNL2 VARS2 C6orf15 HLA-DQA1 GPANK1 PRRC2A ABCF1 HCG18 NOTCH4 MUC22 TRIM31 MUC21 RNF39 POU5F1 POLR1H PSORS1C1 HCG9 PSORS1C3
MICB GPSM3 TNIP1 LOC100506023 IKZF3 TRAF3 DTNBP1 SGCZ GSDMB TNPO3 RORA SHISAL2A ZPBP2 SEC22A NTF3 KALRN LRRK2 PLEKHG5 MEGF11 ZNF667 RASSF2 PLCL1 CORO1C NUF2 MTSS1
NKAIN3 MAMLD1 IVD ROR1 ANK1 PTPN22 RRN3 RSBN1 BARX2 ADCY5 STARD3 CSN1S2BP SLIT3 EDA SLC39A11 SH3GLB2 CNTN5 CAMKMT IDO2 PSTPIP1 NPAS3 GNA14 PHTF1 TOX KIAA1549
STAT4 NFATC1 KCNAB1 TBX5 NKX2-3 PDE4D ANKRD55 RAPGEF4 SCAMP5 CTNNA3 PATJ BCL2L15 VAC14 FGD5 CD226 TCAP

Set: muscular hypotonia
Muscular hypotonia is an abnormally low muscle tone (the amount of tension or resistance to movement in a muscle), often involving reduced muscle strength. Hypotonia is characterized by a diminished resistance to passive stretching. (Human Phenotype Ontology, HP_0001252)
Link: http://jjwanglab.org/gwasdb/gwasdb2/gwasdb2/go_trait/HP:0001252
